Organism: Homo sapiens
Source: miEAA, miRWalk GO mature

microRNAs (8):
- hsa-miR-296-3p
- hsa-let-7e-5p
- hsa-miR-484
- hsa-miR-335-5p
- hsa-miR-193b-3p
- hsa-miR-375-3p
- hsa-miR-92a-3p
- hsa-miR-331-3p

microRNA set: GO0015016 heparan sulfate glucosamine n sulfotransferase activity
